# (S)-3-amino-2-methylpropionate:2-oxoglutarate transaminase activity

Organism: Bos taurus
Source: Gene Ontology annotations
Aspect: molecular function
Evidence codes: IEA electronic annotation; ISS sequence or structural similarity

Catalysis of the reaction: (S)-3-amino-2-methylpropanoate + 2-oxoglutarate = 2-methyl-3-oxopropanoate + L-glutamate.

Genes annotated directly (1):
- ABAT (4-aminobutyrate aminotransferase): enables, IEA; ISS

Identifier: GO:0047298
Synonyms: (S)-3-amino-2-methylpropionate aminotransferase activity; (S)-3-amino-2-methylpropionate transaminase activity
Parent terms: is a transaminase activity
